GO term: adrenomedullin receptor signaling pathway
Species: Xenopus tropicalis
Database: Gene Ontology annotations
Description: The series of molecular signals initiated by an extracellular adrenomedullin combining with a dimeric adrenomedullin receptor on the surface of the target cell.
Identifier: GO:1990410
Synonyms: AM receptor signaling pathway
Parent terms: is a calcitonin family receptor signaling pathway
Aspect: biological process
Evidence codes: IBA biological aspect of ancestor

Genes annotated directly (1):
- adm (adrenomedullin): involved in, IBA
